Organism: Mus musculus
Source: TransmiR v3, ChIP-seq

Level 1: binding at a predicted promoter (35):
mmu-mir-141 mmu-mir-3064 mmu-mir-6999 mmu-mir-6935 mmu-mir-6236 mmu-mir-3971 mmu-mir-7079 mmu-mir-24-2 mmu-mir-7653 mmu-mir-706 mmu-mir-7227 mmu-mir-12180 mmu-mir-497b mmu-mir-6987 mmu-mir-3082 mmu-mir-7655 mmu-mir-1942 mmu-mir-8094 mmu-mir-7047 mmu-mir-652 mmu-mir-27a mmu-mir-7658 mmu-mir-10a mmu-mir-6975 mmu-mir-7042
mmu-mir-6936 mmu-mir-8099-1 mmu-mir-101c mmu-mir-3074-2 mmu-mir-200c mmu-mir-7023 mmu-mir-5129 mmu-mir-23a mmu-mir-7672 mmu-mir-1905

Level 2: binding at a promoter supported by high-throughput data (1):
mmu-mir-6374

Transcription factor: Zmynd11 (zinc finger, MYND domain containing 11)
